# Curvilinear intracellular accumulation of autofluorescent lipopigment storage material

Organism: Homo sapiens
Source: Human Phenotype Ontology gene annotations

An intracellular accumulation of autofluorescent lipopigment storage material in a curved pattern.

Genes with this phenotype in their diseases (6):
- CLN3 (CLN3 lysosomal/endosomal transmembrane protein, battenin): neuronal ceroid lipofuscinosis 3 (OMIM:204200)
- CLN5 (CLN5 lysosomal BMP synthase): neuronal ceroid lipofuscinosis 5 (OMIM:256731)
- CLN6 (CLN6 transmembrane ER protein): ceroid lipofuscinosis, neuronal, 6B (Kufs type) (OMIM:204300); ceroid lipofuscinosis, neuronal, 6A (OMIM:601780)
- CLN8 (CLN8 transmembrane ER and ERGIC protein): neuronal ceroid lipofuscinosis 8 (OMIM:600143); neuronal ceroid lipofuscinosis 8 northern epilepsy variant (OMIM:610003); Northern epilepsy (ORPHA:1947, frequent)
- DNAJC5 (DnaJ heat shock protein family (Hsp40) member C5): ceroid lipofuscinosis, neuronal, 4 (Kufs type) (OMIM:162350)
- TPP1 (tripeptidyl peptidase 1): neuronal ceroid lipofuscinosis 2 (OMIM:204500)

Further genes annotated to more specific terms (1):
- NDRG1 (N-myc downstream regulated 1)

Identifier: HP:0003205
Synonyms: Curvilinear profiles ultrastructurally; Curvilinear profiles ultrastructurally in cells; Intracellular curvilinear profiles on ultrastructural analysis
Parent terms: is a Intracellular accumulation of autofluorescent lipopigment storage material
Child terms with annotated genes: Intraaxonal accumulation of curvilinear autofluorescent lipopigment storage material (1)
